PD092963
Homo sapiens, Probes & Drugs

Targets (16):
- HTR3A (5-hydroxytryptamine receptor 3A): biochemical pActivity 7.24
- HTR3E (5-hydroxytryptamine receptor 3E): biochemical pActivity 7.24
- CYP3A4 (cytochrome P450 family 3 subfamily A member 4): biochemical pActivity 5.0
- LMNA (lamin A/C): biochemical pActivity 5.25
- SLC6A4 (solute carrier family 6 member 4): biochemical pActivity 9.77
- CYP1A2 (cytochrome P450 family 1 subfamily A member 2): biochemical pActivity 5.7
- FFP: biochemical pActivity 4.05
- CHRM1 (cholinergic receptor muscarinic 1): biochemical pActivity 5.1
- HTR1A (5-hydroxytryptamine receptor 1A): biochemical pActivity 7.24
- HTR3B (5-hydroxytryptamine receptor 3B): biochemical pActivity 7.24
- ALDH1A1 (aldehyde dehydrogenase 1 family member A1): biochemical pActivity 4.5
- HTR3C (5-hydroxytryptamine receptor 3C): biochemical pActivity 7.24
- NPSR1 (neuropeptide S receptor 1): biochemical pActivity 5.2
- HTR3D (5-hydroxytryptamine receptor 3D): biochemical pActivity 7.24
- THPO (thrombopoietin): biochemical pActivity 4.9
- PMP22 (peripheral myelin protein 22): biochemical pActivity 4.12
